# positive regulation of cell activation

Organism: Canis lupus familiaris
Source: Gene Ontology annotations
Aspect: biological process
Evidence codes: IEA electronic annotation

Any process that activates or increases the frequency, rate or extent of activation.

Genes annotated directly (1):
- JAK2 (Janus kinase 2): involved in, IEA

Further genes annotated to more specific terms (179):
A0A8I3PWS3, IL33, CD274, HAVCR1, TP53BP1, PLPP6, HAVCR2, EPHB2, DLA-DQA1, IL13, KARS1, BMI1, AKIRIN2, PCID2, AP3B1, CD40LG, CCR2, NR4A3, RARA, CD38, TNFSF4, TREM2, BRD2, MLH1, A0A8I3QCF9,
NFATC2, ICOSLG, IL21, TGFB1, TNFSF13, IL36B, SVEP1, HLA-DMB, SART1, CD86, WNT5A, TLR4, SASH3, A0A8I3S0A6, SOX15, PDCD1LG2, EP300, HMCES, IL4, HLA-DQB2, DUSP10, GPR183, FGF10, YWHAG, SOX4,
ZBTB16, TNFSF13B, ICOS, IL18, TGFBR2, IL4I1, RAG1, PRKAA1, BCL6, CD6, B2M, PCK1, BST1, NCK1, SOX12, PAXIP1, NCK2, MIF, IGFBP2, DDRGK1, A0A8I3S5W6, IL12RB1, BCL2, VSIR, ABL1,
FADD, IL4R, FBXO38, LOC609523, PRKCZ, LCK, CCR7, A0A8I3PB96, THBS1, A0A8I3PTF6, CD80, HSPH1, FOXP3, PTPN22, SPI1, RASGRP1, TNFSF14, ZAP70, CAV1, TNIP2, TYROBP, A0A8I3PIW2, TLR9, A0A8I3QZI7, ZP4,
PPP2R3C, IHH, CLCF1, SLAMF1, RHOH, HLA-DMA, IL1A, IL2RA, ZMIZ1, LEP, IL1B, IGF2, DOCK8, CARD11, CD200, TAFA3, SOCS5, GP9, LOC485809, HMGB1, PEAR1, KMT5C, HLA-DOA, A0A8I3P4A1, CD5,
A0A8I3P6S7, A0A8I3NB07, IL23A, TFRC, VAV1, SYK, CRLF2, IL12B, PTPRC, MSH2, LOC119868972, ANXA1, PYCARD, PRKDC, ZP3, SIRPA, IRS2, RASAL3, SPHK2, AIF1, A0A8I3Q0X8, CD28, IL12A, A0A8I3PDV7, MAD2L2,
PVR, GLI3, ZBTB7B, NOD2, LBP, NKAP, HSPD1, NECTIN2, INPP5D, GAS6, KLHL22, IL15, GATA3, FOXO3, A0A8I3P6W8, RIF1, XBP1, ATP11C, AMBRA1, CD276, TNFRSF13C, DLA-DRB1, IL6, NFKBIZ, MALT1,
A0A8I3Q620, SHLD1, CD27, MMP14

Identifier: GO:0050867
Synonyms: up regulation of cell activation; up-regulation of cell activation; upregulation of cell activation
Parent terms: is a positive regulation of cellular process; is a regulation of cell activation; is a positive regulation of multicellular organismal process
Regulates: positively regulates cell activation
Child terms with annotated genes: positive regulation of leukocyte activation (176); positive regulation of platelet activation (4); positive regulation of satellite cell activation involved in skeletal muscle regeneration (1)
